# spinal root

Organism: Homo sapiens
Source: Harmonizome dataset TISSUES Text-mining Tissue Protein Expression Evidence Scores
Set type: tissue
Association: protein-tissue associations from automated text-mining of biomedical literature
Measurement: association by text-mining

The anterior and posterior roots of the spinal nerves. (BRENDA Tissue and Enzyme Source Ontology, BTO_0000883)

Genes (186):
COL6A1, HSF4, NF1, HTRA1, CST7, CRLF1, TAC1, PMP22, CALCA, MBP, SNX15, NF2, GDNF, MPZ, BCS1L, MICAL3, CHAT, BDNF, AVPR2, MAG, KLK8, EDA, ASMTL, NOTCH1, TNF,
DCD, PARP16, BIN1, PPM1F, GFAP, SNN, ATF3, SYP, PSMD13, PPARGC1B, ASIC3, ENO2, TES, ZFTRAF1, CNTF, NTF3, C1D, CCS, NEFH, PMP2, ACHE, ESPN, NGF, TBX1, CRNN,
KPNA3, PGRMC1, FTH1, CD6, IVD, IL1B, LSR, NPS, CD99, ALB, SETD2, RICTOR, ALDH4A1, NRG1, GLDN, PLA2G1B, NPFF, PASK, GDF2, ACCS, NEFM, ARL2, BIN3, TRPV1, SETD1A,
LSS, FOS, CANX, KPNA1, OMG, RAB3C, EWSR1, IGHMBP2, GAP43, GDAP1, KIF5A, MTMR2, GRM6, AGAP3, NCAN, IVL, STK39, PLXNA2, CAPNS1, CDH7, PTN, TNC, PTPRZ1, IL6, SLC22A9,
SCN10A, SLC22A11, WDFY2, CDH19, LAMA4, CD2BP2, NGFR, PLXNA4, ATL1, REXO2, MARCHF7, LAMA2, SMUG1, CD68, SEMA3B, MBTPS2, RBFOX3, MAPK14, RPH3A, SEMA6A, LBX1, AIF1, HOXD10, BMP2, FXYD3,
LAMA5, CRYBB2, ARHGEF1, SMN2, SLC1A2, CRP, NDUFB8, TCHH, FCN3, ADGRL4, KCNA1, TTR, CCL23, SST, EPS8, BCHE, TRPV4, TAC3, EXT2, CAPN1, ZC3H12D, CHGA, FN1, MOG, ATXN7,
TCEA1, LARS1, DPYSL5, TAP1, TPBG, TRPV3, KCNA6, TNXA, TNXB, PLXNA1, BMP7, KIF3A, TH, MAVS, NPSR1, LGI1, CA1, SORL1, B3GAT1, NFASC, GDF6, SLC1A1, CELSR3, SLC18A3, MLANA,
CYS1, IL1A, ITIH4, OTP, TNFRSF21, FLI1, EMX1, MRI1, MAPT, TRH, CD34
